Organism: Homo sapiens
Source: Enrichr library DepMap WG CRISPR Screens Broad CellLines 2019
Set type: genes whose CRISPR knockout reduces the fitness of a cancer cell line
Resource: https://depmap.org/

Genes (401):
ARHGEF7, SAMD4B, TSC22D2, UBIAD1, TYMS, SPICE1, TP63, TOMM70, LMNB1, ADCY3, RELA, KIF15, KRT17, CEPT1, CNTNAP1, SIVA1, BRMS1, ZFAND5, ACTR3, FUBP1, CEP55, ABHD17A, DNAJC13, CHTOP, SLC4A7,
TUBA4A, COG6, RBM15, WWTR1, DMRTA2, TFAP4, SOCS3, CEP97, ANKS6, TM7SF2, H2AC18, TM2D2, CCDC106, ATP5PF, COX11, UPF3A, SP3, TBC1D31, SP2, TM9SF2, KIFC1, ATP1B3, HNRNPA0, MAD2L1BP, KIF20A,
TUBB4B, KIF2C, GIGYF1, RAB18, YME1L1, DLG5, TRNAU1AP, AKIRIN1, IFT57, SPTSSA, SGCE, SPDYE1, TEAD3, PABIR1, FBXW11, GPATCH4, UMPS, SNRPA, HNRNPUL2, SPG21, SLC39A10, C17orf58, SERF2, NEMF, ALG6,
EFR3A, DHFR2, CLK2, TRIP13, TMED10, VPS4B, HEXIM1, HNRNPD, MED24, RBM33, COMMD3, PHKG1, ZFP36L1, ZC3H13, TANK, UBA6, TMEM208, COA5, TAF1A, CTC1, EMC6, RAC3, MRPL24, ACSL3, TEAD1,
ALG8, ZBTB39, PXN, VPS54, PI4KB, ACTG1, GRK2, SETD1B, GGNBP2, AGO1, UGCG, MYL6B, IRS2, CYB5B, SOX9, PAGR1, NAGLU, STRA13, ADSS2, ZNHIT1, GPHRA, KIF18B, ATP5PB, TBC1D10A, CAMLG,
GNPNAT1, GAS2L2, PEF1, DPPA2, PCM1, TMEM167A, WASHC5, FOXN4, BRAT1, SSB, PCNX3, SOX10, TUBA1A, TNPO1, VOPP1, CCDC78, CAMKK2, GON4L, OGFR, POLQ, COQ5, MOK, SCAF8, LCN8, TRIM49C,
UAP1, EIF5AL1, CEP152, HSD17B4, BHLHA15, RAD50, DCUN1D1, SLC3A2, SLC16A5, TWF1, KIF22, PPIAL4D, RPL13A, TUBD1, PDCL, HCRTR1, TENT4B, COMT, ATXN7L3, IGF1R, TAF6L, CTDNEP1, TSSK3, IDH3A, YWHAZ,
PAICS, CIT, ANKRD17, VPS52, GUCA2A, OGDH, USP19, STN1, KCNJ4, PDK2, MAPRE1, SLC4A5, PEX1, ARMC6, EMC2, UBE2S, ASCL5, SMG8, EP300, PTPN1, ZC3HC1, FOSL1, MARCHF5, OPA1, PIGH,
ILK, SSR2, NME6, MIDN, PCNP, PGM3, SNAP29, MZF1, SPPL2C, TADA1, KCNK4, SPRING1, SLC1A5, EGFR, CYB5R4, COP1, NUP58, CSDE1, MTCH2, ATP6V0A1, BCAN, ICMT, INTS12, RHOA, TMEM41A,
BET1, IPO5, SH3RF2, CCDC144A, WASHC3, ASPM, UGP2, GPR61, FBXO22, MTRNR2L1, ATP5PO, SREBF1, ZDHHC8, LINC02875, ARPC2, BTAF1, SCYL1, CD2BP2, IER3IP1, TAF4, ATP5F1A, EIPR1, USP6, WDR54, PA2G4,
SLMAP, C18orf32, RAPGEF1, GGT1, DDN, TEKT2, VPS26A, MCRS1, ADAR, DIAPH3, MAEA, ADAT3, SCNM1, NSMCE4A, MARK2, DCPS, ACOT12, TRAF2, H2AC14, CDK4, SGPP1, BBLN, PDCD6IP, ALX3, KLHL40,
ZNF511, TMT1A, PTCD1, TM2D3, PCED1B, WHAMM, TAMALIN, GOLGA6L10, CBLN1, CAPRIN1, EIF3J, EPC2, ZNRD2, LURAP1, FRG1, RBM34, NDUFB3, MIEN1, FIS1, LSM14A, POLR1G, CYFIP1, RAB10, PTP4A2, FGFR1OP2,
GOLGA6D, KPNA6, RGPD2, TEPSIN, HNRNPCL1, OGA, STT3A, MED15, ATP6V0E1, DET1, RFFL, LIN52, ADNP, UBE2C, TRMT61A, RBM4, CDV3, STT3B, PIK3CA, SUPT20H, ERBB2, GTSE1, KIF20B, SPNS1, DNM1,
RAB4A, CTDSP2, RAB7A, DNAJB6, ODR4, PRPF39, CYP27B1, TRNP1, HAX1, VAC14, TMCO6, BTF3, SMTN, SYNPO2L, SRD5A3, TAF3, KNTC1, USE1, OST4, FOXL2, PFDN4, CAND1, HSPA1A, DAZAP1, ATIC,
UBE2J2, BRD2, POC1A, PAK2, RRAGA, H2BC18, DDX39B, DUSP12, PCNT, RNF123, SNRPB2, TIPRL, CKS1B, EXOC2, COMMD8, CERS2, LIN54, SCAF4, TADA2B, CEP135, DDI2, RPIA, TIPARP, CHCHD3, RBX1,
SLC35G6, TVP23C, ITGA3, RMND5A, MEX3A, XPOT, RANBP3, FLII, RHOC, DOLPP1, LARP1, PTMA, FRG2C, KRTAP9-4, RANBP1, JOSD1, RHEB, RPRD2, PKN2, APC, BIRC6, YIPF5, ARID2, SEMA3F, ITGB1,
TRAF3

Gene list: PE/CA-PJ49
